antigen processing and presentation of exogenous peptide antigen via MHC class I (GO:0042590)
Homo sapiens, miEAA, GO Annotations indirect mature

microRNAs (83):
- hsa-miR-101-3p
- hsa-miR-1225-3p
- hsa-miR-124-3p
- hsa-miR-1249-5p
- hsa-miR-1266-3p
- hsa-miR-130b-5p
- hsa-miR-139-3p
- hsa-miR-141-5p
- hsa-miR-144-3p
- hsa-miR-146a-5p
- hsa-miR-146b-5p
- hsa-miR-148a-3p
- hsa-miR-148b-3p
- hsa-miR-149-3p
- hsa-miR-149-5p
- hsa-miR-152-3p
- hsa-miR-183-5p
- hsa-miR-1913
- hsa-miR-1976
- hsa-miR-19a-3p
- hsa-miR-19b-3p
- hsa-miR-2110
- hsa-miR-218-5p
- hsa-miR-3074-5p
- hsa-miR-3121-3p
- hsa-miR-3123
- hsa-miR-3175
- hsa-miR-324-3p
- hsa-miR-335-5p
- hsa-miR-361-3p
- hsa-miR-3660
- hsa-miR-3672
- hsa-miR-3925-5p
- hsa-miR-3976
- hsa-miR-450a-2-3p
- hsa-miR-4510
- hsa-miR-4524a-3p
- hsa-miR-4526
- hsa-miR-4534
- hsa-miR-4652-3p
- hsa-miR-4670-3p
- hsa-miR-4722-3p
- hsa-miR-4726-3p
- hsa-miR-4728-5p
- hsa-miR-4731-3p
- hsa-miR-4743-3p
- hsa-miR-4749-3p
- hsa-miR-4756-3p
- hsa-miR-4801
- hsa-miR-497-3p
- hsa-miR-509-3p
- hsa-miR-5587-3p
- hsa-miR-6127
- hsa-miR-6129
- hsa-miR-6130
- hsa-miR-6133
- hsa-miR-615-3p
- hsa-miR-617
- hsa-miR-627-3p
- hsa-miR-6505-3p
- hsa-miR-660-3p
- hsa-miR-6715a-3p
- hsa-miR-6719-3p
- hsa-miR-6727-3p
- hsa-miR-6730-3p
- hsa-miR-6747-3p
- hsa-miR-6785-5p
- hsa-miR-6797-5p
- hsa-miR-6802-3p
- hsa-miR-6810-5p
- hsa-miR-6825-5p
- hsa-miR-6832-3p
- hsa-miR-6854-5p
- hsa-miR-6857-5p
- hsa-miR-6864-3p
- hsa-miR-6882-5p
- hsa-miR-6883-5p
- hsa-miR-6888-3p
- hsa-miR-7153-5p
- hsa-miR-767-5p
- hsa-miR-8060
- hsa-miR-8082
- hsa-miR-9-5p
